Set: abnormal protein level
Species: Mus musculus (genes given as human orthologs)
Database: Harmonizome dataset MPO Gene-Phenotype Associations
Description: anomaly in the amount of any of the macromolecules consisting of long chains of amino acids in peptide linkage (Mammalian Phenotype Ontology, MP_0008469)
Link: http://www.informatics.jax.org/searches/Phat.cgi?id=MP:0008469
Set type: phenotype
Association: gene-phenotype associations from phenotyping studies of knockout mice
Measurement: association by various assays depending on phenotype

Genes (702):
MIGA2, FPGS, FKRP, SYNC, SLC38A10, IL12RB2, CTSC, ICOS, RETREG3, IL12A, BAG3, STAT1, GGA1, MIF, WHRN, TNF, IL1R1, NLRC3, RXFP2, RNF128, IL6ST, AGT, EIF2B5, SECISBP2, MMP19,
DHX58, INHBB, TBC1D10A, TCF7, TLR4, GNAI2, LZTR1, ENPP2, IL6R, CCKBR, CYP11B1, NCOA5, SPHK1, SLAMF6, PDE6B, MIR122, DNM1L, PLAT, MCAM, NFIL3, RIC1, LCAT, MAP3K14, IL1A, MAPRE3,
FOXN1, STX11, LYPD3, NCKAP1L, SCARB1, ZHX2, CGAS, CREBBP, MPL, LDLR, C3AR1, MYOZ1, HTRA2, RIOX2, MTA2, DMD, TXNDC2, APBA3, IL25, RAMP1, IL6, EGR1, LTBP1, PGLYRP2, HNF1A,
RRM2B, SYTL1, TRADD, USP18, LGMN, PACSIN1, UBE3B, IL22, TLR8, PITPNA, DYNLL1, ARPC1B, ARRB2, TBC1D2B, MUC5AC, HDGFL2, TRPM2, TREM2, THBD, TLR3, IFNB1, UROS, CLEC4D, STC2, PHEX,
C3, DDOST, UNC93B1, ANKRD11, PHYH, TMEM68, FOXO1, TSLP, AFF3, FHL1, KPNA1, TDP1, TNIK, FFAR2, TMBIM1, STAT6, VAV2, GALC, ARPC2, XDH, LRRC4C, PRKCE, IL4R, HNRNPD, TXNIP,
GFM1, RAB5C, ZBTB20, CSF2RB, THRB, HMOX1, GGA3, TWF1, CLCN7, GAST, FGF23, SLC4A4, MYL12A, ARID5A, SPON2, CBS, WDR47, ESR1, CCR3, ZMPSTE24, PARVB, SLC4A5, NPC1, LIF, MRAP2,
OTC, PRKCZ, GLMP, TGIF1, GPR183, GBP5, MGAT4B, MAGED1, COL4A1, OASL, DLG4, CCL13, GALNT1, MC4R, SAMSN1, DUSP1, PPIA, TLR7, CHRNA9, ICOSLG, MRPL54, IRF1, COL4A5, NCOA3, NCOR2,
KRT1, CARD9, MYBPC3, MYH11, GPRC5C, TICAM1, CD44, AIM2, PLA2G6, FGA, AKAP9, GHR, WDR37, BPNT1, CYP27B1, TWIST2, LILRB4, CXCL16, TP53, IFIH1, SAG, MIB2, CSF1R, CCR1, LEP,
RAB27A, PITX3, CYBA, TCEAL5, CP, PROX1, DEGS1, CREB3L3, STK32A, ACE2, CAV3, AGTR1, TNS2, ACE, PPT1, TGFB1, IL31RA, CTH, HP, ICAM1, SLC15A2, PILRB, TLR2, F2R, PLA2G10,
CDH23, SCIMP, CAPN3, MME, OMA1, ALDH2, SELENOK, CRP, ENTPD5, TYK2, DGKZ, SFTPD, IRAK2, HRH4, ADAM17, HSPB8, PEDS1, NUCB2, IER3, NT5E, IL17RC, SUCO, COL1A1, LEPR, CASP4,
TBC1D23, IL17A, TM9SF4, CREB3L1, IL13RA2, ACSBG2, PHF20, SLCO1B3, KISS1R, SERPINE1, IRF5, CISD2, IFNGR1, TNFRSF1A, IRAK4, ELMO1, CD36, ZNF175, NR3C1, ARPC4, RHBDF2, OAT, ASGR1, MST1R, ADORA2B,
RSAD1, MAPKAPK2, TRIM27, FLG, SLC20A2, KCNJ9, NFATC2IP, FTH1, H6PD, IFNAR1, HMOX2, PLA2G4A, CD14, NOS2, CYP11B2, KCNIP3, XYLB, LMNA, GATA1, FAM20C, TBK1, NPR1, CCR5, OLR1, DYSF,
LARGE1, ADA, IL13, FGG, NSUN2, TRIM21, CXCR2, PCSK1, CLEC4E, INSR, S1PR3, SGCD, CLOCK, ANK1, CD47, PRKAB1, CPAP, S100A9, EPB41, ITGA7, SMAD3, AMACR, CRH, IL13RA1, EPB41L5,
NLRP3, CARD11, MTSS1, SRA1, TFF1, UMOD, SERPINB1, IFIT2, OSBPL8, UACA, BCO1, IRF3, LTA, DAAM2, USP1, DBN1, RCAN1, IGHMBP2, IRF7, MTMR3, SEMA5B, LOC102723475, RORC, NPAS2, AP3S2,
MAPK1, PTN, ADAMTS13, FCGRT, TWSG1, AHCYL1, RHBDD3, CNN1, PEX3, GALNT3, WWOX, FECH, B4GALNT3, SLC40A1, INPP5D, SORT1, ATP8B1, GIMAP1-GIMAP5, USH1C, SOCS1, MINDY1, PON2, PDE4D, PRF1, HLX,
HPX, TNFRSF10A, MARCHF7, TNFAIP1, MYD88, NGFR, CUX1, NDUFS3, COL18A1, NPR3, LYN, BCL6, CLEC7A, ADGRF5, TOLLIP, HIF1A, FOXP3, SLC12A1, VAV1, NFE2L2, ZFPM1, SLC25A21, MYSM1, ELN, IDO1,
IL10, SFTPA1, TRAF2, IL10RA, HPN, MCU, ST18, AGO1, ASH1L, ATP5F1A, SUCNR1, LAT2, ASL, BRD2, CNMD, C5AR1, KPTN, ANKH, IDUA, CD200, FLT3, B2M, DLL1, MERTK, SOD2,
RNF7, SELENBP1, MSTN, SLC16A1, SIGLEC1, PLAU, SLC5A10, ATP5IF1, IL1B, FN1, FYN, IREB2, GCLM, DTX1, ZC3H12A, RDX, PI4K2A, F2RL1, SH3BP2, GPR21, SLC1A7, GSTA4, PLG, NPC2, GAS6,
GNA11, BBS5, TRPC3, VDR, WTAP, NCF1, ING4, NR1H4, PAFAH2, RELB, SIRT3, SARM1, SERPINA6, SLC34A3, HADHA, IL12RB1, SEPTIN8, HPS1, CAND2, APEX1, SRXN1, RC3H1, CEBPB, IL2, CD19,
RUVBL1, LBP, CD2AP, F3, OLFM4, POMC, PLAUR, MMP9, INHBC, STRA6, CHRNA7, RPRD1B, DPP9, TBX21, SIK3, FAH, IL1RN, ACKR1, STING1, REN, SPP1, CLCA1, USP24, ELMOD1, PARP1,
MECOM, NFKBIA, SLPI, LRIG1, CXCL10, LDHA, ADAR, ELK4, FBXO11, TFPI, C5AR2, NR2C2, CEBPD, F7, PTGDR2, BHMT, LRPAP1, PER2, BTK, VAV3, SOCS2, NDFIP2, PDE10A, KIT, UBE2B,
FBXL3, MPV17, MEFV, IL23A, HRAS, HAMP, SIM1, CLIC4, PDZK1, AHR, CYLD, NLRP6, ADGRB1, JAK1, POLG, RSAD2, CSF2, ITGAL, AP2A2, G0S2, CXCR3, F2, FOS, GCK, NR3C2,
PLVAP, FCER1A, XBP1, LAMB2, GRIN2D, RUNX3, AGR2, NFKB1, MGAT2, AIRE, IL18, KCTD15, DDX27, KLF7, NPY1R, CASP12, NAGA, SLC34A1, PPARG, FASLG, ACSL4, SERPINE2, CLK1, EYA4, SLC16A2,
GIMAP6, FFAR4, LGALS3BP, VAMP8, FAS, IL5, IL27, ITGAD, CCR2, ATN1, MAP2K2, PCMT1, ITGA1, HRG, SPTBN1, TFR2, HCK, HBP1, GRHL3, MYO6, CLCN5, LRRK1, USP3, PYCARD, PEPD,
BMAL1, OSMR, IL12B, MDK, SGCA, PELI1, IL21, SMG1, PIK3C2A, CPB2, ITGB5, ACOX1, NLRX1, CHD7, ATG16L1, ABCB4, NFKBIB, NOS3, UTS2, RBFOX3, SGMS2, NR1H3, CEBPA, TNFRSF1B, GJA5,
NR0B2, NEU1, CLEC4G, BCR, SLC25A4, DNAJC19, APOE, ALPL, CBX6, CYP1A1, HTR2C, IFT88, AGL, ATP7A, SGCG, PON3, ATF2, CD28, WNK4, BAG4, ARHGDIA, USP21, ITGB3, RIGI, ACKR4,
SIRT4, ABCC2, CYB561, A2M, MEP1A, ITGB2, TIPE2, TRAFD1, CFI, CELSR1, PLEKHM2, RNASE10, FCMR, SIRT7, MT-ND6, CXCL6, CFH, FAIM, CIAO2A, GNMT, CAV1, CTSE, BCL2L12, PTGER4, PTPN6,
ARID4A, SELL, BBS12, TTR, HEXB, IL27RA, NLRP12, NMU, IFNG, NOD2, PILRA, ZDHHC13, NCOA1, OSTM1, PARG, SLC26A1, PLCD1, FOXP2, CD59, YDJC, CD33, IQGAP2, GNPTAB, STAT4, MYO7A,
UBR1, MAVS
